# type 2 diabetes mellitus pathway

Organism: Rattus norvegicus
Source: Rat Genome Database Pathway Ontology annotations
Evidence codes: IEA electronic annotation; ISO sequence orthology

Diabetes mellitus is characterized by abnormally high levels of glucose in the blood. Hereditary and environmental factors are likely contributors but the exact mechanisms are not well understood. Type 2 diabetes mellitus, characterized by insulin resistance, involves alterations in insulin secretion and signaling and impaired glucose homeostasis pathways.

Genes annotated directly (5):
- Abcc8 (ATP binding cassette subfamily C member 8): IEA from KEGG; ISO PMID:17259403
- Insr (insulin receptor): IEA from KEGG; ISO PMID:9809695
- Kcnj11 (potassium inwardly-rectifying channel, subfamily J, member 11): IEA from KEGG; ISO PMID:15565284; ISO PMID:17259403
- Ins2 (insulin 2): IEA from KEGG; ISO PMID:9809695
- Akt2 (AKT serine/threonine kinase 2): ISO PMID:15166380

Genes annotated directly: IEA from KEGG (43):
Adipoq, Cacna1a, Cacna1b, Cacna1c, Cacna1d, Cacna1e, Cacna1g, Gck, Hk1, Hk2, Hk3, Ikbkb, Ins1, Irs1, Irs2, Irs3, Irs4, Mafa, Mapk1, Mapk10, Mapk3, Mapk8, Mapk9, Mtor, Pdx1,
Pik3ca, Pik3cb, Pik3cd, Pik3r1, Pik3r2, Pik3r3, Pik3r5, Pklr, Prkcd, Prkce, Prkcz, Slc2a2, Slc2a4, Socs1, Socs2, Socs3, Socs4, Tnf

Identifier: PW:0000208
Synonyms: NIDDM pathway; non-insulin-dependent diabetes mellitus pathway; T2D pathway
Parent terms: is a diabetes mellitus pathway; part of metabolic syndrome X pathway
